GO2000310 regulation of n methyl d aspartate selective glutamate receptor activity
Mus musculus, miEAA, miRWalk GO mature

microRNAs (7):
mmu-miR-136-5p, mmu-miR-149-5p, mmu-miR-758-3p, mmu-miR-9-5p, mmu-miR-30e-5p, mmu-miR-340-5p, mmu-miR-696
